nuclear type mitochondrial complex I deficiency 18
Drosophila melanogaster, Alliance of Genome Resources disease annotations

A nuclear type mitochondrial complex I deficiency that has material basis in homozygous or compound heterozygous mutation in the NDUFAF3 gene on chromosome 2p21.31.

Identifier: DOID:0112070
Synonyms: MC1DN18
Parent terms: is a autosomal recessive disease; is a nuclear type mitochondrial complex I deficiency
Evidence codes: IEA electronic annotation

Associated genes (1):
- CG5569 (uncharacterized protein): implicated, CEA (P{TRiP.HMC03468}unspecified) PMID:34386730; CEA (P{GD10552}unspecified) PMID:34386730 | implicated via orthology, IEA based on NDUFAF3 (Hsa)
